Organism: Caenorhabditis elegans
Source: WormEnrichr library GO Biological Process AutoRIF Predicted zscore
Set type: genes predicted for the term from their co-expression with genes already linked to it

Genes (200):
ace-2 acn-1 acy-3 adt-2 alh-3 alp-1 ampd-1 atgp-1 atn-1 bar-1 bli-3 blmp-1 C01B10.11 C14H10.3 C18B2.5 C34F6.10 cdh-1 cdh-5 ceh-18 cfh-1 col-99 cor-1 cpna-1 cpna-2 csq-1
ctsa-2 dapk-1 deb-1 dec-7 dhcr-24 dig-1 dlk-1 dnbp-1 dpf-1 dre-1 dys-1 eat-17 eat-6 eef-1A.2 egl-10 egl-15 egl-19 egl-8 elo-3 emb-9 epg-3 eps-8 erm-1 F07A11.4 F13D2.1
F14B8.5 F21C10.7 F30H5.3 F32B5.7 F43B10.1 F54D1.6 F55H12.3 fdgt-1 fig-1 fln-2 fut-8 gas-1 gbf-1 gck-4 gei-1 gldi-9 gon-1 grh-1 H11E01.3 haf-4 haf-9 hda-4 him-4 hir-1 hlb-1
hum-4 hum-6 ifb-1 ifb-2 ifd-1 ifo-1 ifp-1 inx-16 itx-1 jac-1 jph-1 K02F3.2 K09A9.6 kcc-1 kcc-2 ketn-1 kin-2 klp-4 lec-1 lec-3 let-2 let-805 lev-10 lev-11 lgx-1
lin-14 lrp-1 maph-1.1 mbl-1 mca-2 mca-3 mct-4 mig-6 mlc-1 mrp-1 mua-3 mup-2 mup-4 myo-3 ncr-1 ncx-2 nep-17 nep-2 nep-22 nhl-1 nhr-119 nhr-41 nhx-8 nid-1 nkb-1
nra-4 oac-46 pan-1 par-1 pat-12 pat-2 pcp-3 pde-6 pes-7 plc-1 plx-1 plx-2 pod-2 pqn-35 ptc-3 ptp-1 ptr-14 ptr-19 ptr-21 pxn-1 R09H10.5 rbc-1 rga-9 rig-6 rskn-2
shn-1 slo-1 sma-5 sma-9 smp-2 sorb-1 srap-1 syg-1 T04B8.5 T12D8.9 T16G12.1 T19D12.1 T21B6.3 T23E7.2 T23F2.2 tag-278 tax-6 tep-1 test-1 tln-1 tmem-24 tpa-1 tric-1B.1 tub-2 tyr-6
unc-116 unc-22 unc-44 unc-52 unc-53 unc-68 unc-70 unc-73 unc-82 unc-83 unc-89 uso-1 vab-10 vab-19 vha-11 vha-5 W05F2.4 wdr-62 xdh-1 Y16B4A.2 Y54F10AM.8 Y65B4BL.1 ZC190.4 zfh-2 zoo-1

Gene set: regulation of synaptic growth at neuromuscular junction (GO:0008582)
